H3K9me3 mononuclear cell hg19
Homo sapiens, Enrichr library ENCODE Histone Modifications 2015

Set type: genes marked by a histone modification in a cell type, from ChIP-seq
Resource: http://genome.ucsc.edu/ENCODE/downloads.html

Genes (198):
ACOT12, ACTL8, ADAM20P1, AGGF1, ANKS6, ANP32D, ARHGAP39, BOK, BOK-AS1, BPIFA2, C14orf39, C19orf18, C1orf174, C1RL-AS1, CDR1, CFAP107, CFAP300, CRIPAK, CYP2J2, CYSLTR2, DDX19B, DHCR7, DNAJA1P5, EGR4, EIF5A2,
EXO5, FBXO39, FCN1, FEM1C, FLJ39080, FNDC3A, GALR1, GSPT2, HPVC1, IL3RA, IQCF3, KDM3A, KIR3DL3, KLF14, KLRC1, KRTAP1-1, KRTAP10-11, LACTB, LCE3E, LOC100133612, LOC100190940, LOC100506730, LOC100507433, LOC284578, LOC389458,
LOC401320, LOC650226, LRIF1, LY6H, MACROD2, MAPK10, MBOAT4, MCC, MEGF10, MIR1301, MIR1912, MIR3689A, MIR3689B, MIR3689D2, MIR3689E, MIR3689F, MIR3916, MIR4255, MIR4273, MIR4422, MIR4789, MLLT10P1, MORC2, MRGPRD, MROH7,
MROH7-TTC4, MSL3B, MTRNR2L4, MVB12B, NME8, OPN1SW, OR1F1, OR4K14, OR5B3, PAR1, PCDHA1, PCDHA12, PCDHA2, PCDHA3, PCDHA6, PCDHB15, PCDHB19P, PCDHB4, PCDHB5, PCDHGA1, PCDHGA2, PCDHGA3, PCDHGA5, PCP4L1, PI4K2B,
PPP1R2B, PRSS38, PWAR5, PWARSN, RANBP17, SELL, SERPINA9, SGK1, SHANK2, SIRPD, SLAMF7, SLC10A5, SLC25A2, SLC35G5, SLC45A2, SLC7A10, SNAP91, SNORD107, SNORD108, SNORD109B, SNORD116-1, SNORD116-10, SNORD116-11, SNORD116-12, SNORD116-13,
SNORD116-14, SNORD116-15, SNORD116-16, SNORD116-17, SNORD116-18, SNORD116-19, SNORD116-2, SNORD116-20, SNORD116-21, SNORD116-22, SNORD116-23, SNORD116-24, SNORD116-25, SNORD116-26, SNORD116-27, SNORD116-28, SNORD116-29, SNORD116-4, SNORD116-5, SNORD116-6, SNORD116-7, SNORD116-8, SNORD12, SNORD12B, SNORD12C,
SNORD64, SPATA31H1, ST20, ST20-AS1, ST20-MTHFS, SWAP70, TAF7, TBC1D30, THEM4, TIGD7, TOX2, TREML3P, TRIM44, TUG1, VCF2, XCR1, YPEL3, ZFAS1, ZFP37, ZFP69, ZNF117, ZNF134, ZNF137P, ZNF274, ZNF280B,
ZNF285, ZNF300, ZNF300P1, ZNF32, ZNF404, ZNF439, ZNF470, ZNF471, ZNF473CR, ZNF501, ZNF502, ZNF572, ZNF577, ZNF663P, ZNF669, ZNF75A, ZNF776, ZNF847P, ZNF883, ZNF93, ZNFX1, ZSCAN12P1, ZSCAN18
